methylation (GO:0032259)
Drosophila melanogaster, FlyEnrichr library GO Biological Process GeneRIF

Set type: genes linked to the term through PubMed papers that mention both

Genes (10):
aub, for, G9a, Icmt, Jarid2, N, Rab7, Rab8, trr, wisp
